Organism: Rattus norvegicus
Source: Rat Genome Database disease ontology annotations
Evidence codes: ISO sequence orthology

Genes annotated directly (1):
- Kcnma1 (potassium calcium-activated channel subfamily M alpha 1): ISO from CTD; ISO from OMIM; ISO from ClinVar PMID:25326637

Disease: paroxysmal nonkinesigenic dyskinesia 3
A dystonia characterized by epilepsy and attacks of dystonic or choreathetotic movements, which may coexist or occur singly, that has material basis in heterozygous mutation in the KCNMA1 gene on chromosome 10q22.
Identifier: DOID:0070442
Synonyms: generalized epilepsy and paroxysmal dyskinesia; GENERALIZED EPILEPSY-PAROXYSMAL DYSKINESIA SYNDROME; generalized epilepsy with paroxysmal dyskinesia; GEPD; paroxysmal nonkinesigenic dyskinesia 3 with or without generalized epilepsy; PNKD3
Parent terms: is a autosomal dominant disease; is a choreatic disease; is a generalized epilepsy; is a dystonia
